Gene list: PMC4450512-elife07186s003.xlsx-1hr-PDGF LY Down
Species: Homo sapiens
Database: Enrichr library Rummagene signatures
Study: PMC4450512
Set type: gene sets mined from supplementary tables of open-access papers
Resource: https://rummagene.com/

Labelled down (28):
TNFSF18, BHLHE40, KCTD11, ZC3H12A, ARL4C, CCN2, RGS16, IER5, ANKRD1, CSRNP1, SPRY4, KLHDC8A, FHL3, MOB3A, EGR4, SLC2A1, F3, SERPINE1, SRF, NOCT, PHLDA1, F2RL1, EPHA2, PARD6B, LIF,
SLC25A25, PLAU, SMAD7
